GO term: regulation of systemic arterial blood pressure by renin-angiotensin
Species: Mus musculus
Database: Gene Ontology annotations
Description: The process in which renin-angiotensin modulates the force with which blood passes through the circulatory system.
Identifier: GO:0003081
Synonyms: blood pressure regulation by renin-angiotensin
Parent terms: is a regulation of systemic arterial blood pressure by hormone
Child terms with annotated genes: regulation of systemic arterial blood pressure by circulatory renin-angiotensin (25); regulation of blood volume by renin-angiotensin (11); maintenance of blood vessel diameter homeostasis by renin-angiotensin (13)
Aspect: biological process
Evidence codes: IEA electronic annotation; IMP mutant phenotype; ISO sequence orthology; ISS sequence or structural similarity

Genes annotated directly (7):
- Ace (angiotensin I converting enzyme): involved in, IEA; ISO
- Ace2 (angiotensin converting enzyme 2): involved in, IEA; ISO
- Agt (angiotensinogen): involved in, IEA
- Agtr1a (angiotensin II receptor, type 1a): involved in, IEA
- Agtr1b (angiotensin II receptor, type 1b): involved in, IEA
- Enpep (glutamyl aminopeptidase): involved in, ISS; IEA; ISO
- Nox1 (NADPH oxidase 1): acts upstream of or within, IMP PMID:16386251

Further genes annotated to more specific terms (31):
Lvrn, Mrgprd, Ren1, Sucnr1, Comt, G6pdx, Kcnn4, Serpinf2, Rps6ka2, Piezo2, Cpa3, Atp6ap2, Ednrb, Mcpt4, Rhoa, Tacr1, Cyp11b2, Ndst2, Prcp, Drd3, Anpep, Prep, Mas1, Mme, Cyp2j5,
Ren2, Agtr2, Ace3, Cyba, Klk1b26, Nkx2-1
